Regulator: Supt6h (SPT6, histone chaperone and transcription elongation factor)
Species: Mus musculus
Database: RegNetwork

Targets (4):
Supt5, Iws1, Set, Supt16
